PMC10957538__F2
Homo sapiens, Harmonizome dataset PFOCR Pathway Figure Associations 2024

Epithelial plasticity and impact of particulate matter (PM): Exposure to PM in short term, leads to inhibition of Notch1 by stimulating STAT3 and aryl hydrocarbon receptor (AhR) activation in basal epithelial cells (Pathway Figure Optical Character Recognition, )

Study: PMC10957538
Link: https://pfocr.wikipathways.org/figures/PMC10957538__F2.html
Set type: pathway
Association: protein-pathway associations extracted from figures in published literature
Measurement: association by literature curation

Genes (10):
AHR, ARNT, BRD4, CDH1, CDH2, SACS, SCGB1A1, STAT3, ZEB1, ZEB2
